GO term: termination of RNA polymerase I transcription
Species: Arabidopsis thaliana
Database: Gene Ontology annotations
Description: A transcription termination process that completes the production of a ribosomal RNA transcript. RNAP I termination requires binding of a terminator protein to specific sequences downstream of the transcription unit.
Identifier: GO:0006363
Synonyms: RNA polymerase I transcription termination; transcription termination from Pol I promoter; transcription termination from RNA polymerase I promoter
Parent terms: is a DNA-templated transcription termination; part of transcription by RNA polymerase I
Aspect: biological process
Evidence codes: IBA biological aspect of ancestor

Genes annotated directly (1):
- AT3G25940 (TFIIB zinc-binding protein): involved in, IBA
